# S1PR5

Organism: Homo sapiens
Source: Harmonizome dataset Pathway Commons Protein-Protein Interactions
Set type: interacting protein
Association: protein-protein associations from low-throughput or high-throughput protein-protein interaction data
Measurement: association by data aggregation

sphingosine-1-phosphate receptor 5. The lysosphingolipid sphingosine 1-phosphate (S1P) regulates cell proliferation, apoptosis, motility, and neurite retraction. Its actions may be both intracellular as a second messenger and extracellular as a receptor ligand. S1P and the structurally related lysolipid mediator lysophosphatidic acid (LPA) signal cells through a set of G protein-coupled receptors known as EDG receptors. Some EDG receptors (e.g., EDG1; MIM 601974) are S1P receptors; others (e.g., EDG2; MIM 602282) are LPA receptors.[supplied by OMIM, Mar 2008] (NCBI Entrez Gene Database, 53637)

Genes (55):
- A2M (alpha-2-macroglobulin)
- ABCC1 (ATP binding cassette subfamily C member 1 (ABCC1 blood group))
- ATP5F1A (ATP synthase F1 subunit alpha)
- CAD (carbamoyl-phosphate synthetase 2, aspartate transcarbamylase, and dihydroorotase)
- CARM1 (coactivator associated arginine methyltransferase 1)
- CCT8 (chaperonin containing TCP1 subunit 8)
- CENPE (centromere protein E)
- CPSF6 (cleavage and polyadenylation specific factor 6)
- DHX9 (DExH-box helicase 9)
- EEF1A1 (eukaryotic translation elongation factor 1 alpha 1)
- FASN (fatty acid synthase)
- FLNC (filamin C)
- FUS (FUS DNA/RNA binding protein)
- GNA12 (G protein subunit alpha 12)
- GNAI1 (G protein subunit alpha i1)
- GNAO1 (G protein subunit alpha o1)
- GOLGA4 (golgin A4)
- H1-3 (H1.3 linker histone, cluster member)
- HNRNPA3 (heterogeneous nuclear ribonucleoprotein A3)
- HNRNPAB (heterogeneous nuclear ribonucleoprotein A/B)
- HNRNPCL1 (heterogeneous nuclear ribonucleoprotein C like 1)
- HNRNPK (heterogeneous nuclear ribonucleoprotein K)
- HNRNPL (heterogeneous nuclear ribonucleoprotein L)
- HNRNPR (heterogeneous nuclear ribonucleoprotein R)
- HSP90AB1 (heat shock protein 90 alpha family class B member 1)
- HSPA5 (heat shock protein family A (Hsp70) member 5)
- KRT5 (keratin 5)
- KRT6C (keratin 6C)
- MAP1A (microtubule associated protein 1A)
- MYL12A (myosin light chain 12A)
- NONO (non-POU domain containing octamer binding)
- PLS3 (plastin 3)
- PSMD2 (proteasome 26S subunit ubiquitin receptor, non-ATPase 2)
- RHOA (ras homolog family member A)
- RHOB (ras homolog family member B)
- RHOC (ras homolog family member C)
- RPL12 (ribosomal protein L12)
- RPL13A (ribosomal protein L13a)
- RPL24 (ribosomal protein L24)
- RPL3 (ribosomal protein L3)
- RPLP0 (ribosomal protein lateral stalk subunit P0)
- RPSA (ribosomal protein SA)
- SACS (sacsin molecular chaperone)
- SAFB (scaffold attachment factor B)
- SEC24C (SEC24 homolog C, COPII component)
- SGPP1 (sphingosine-1-phosphate phosphatase 1)
- SNRPA (small nuclear ribonucleoprotein polypeptide A)
- SYNCRIP (synaptotagmin binding cytoplasmic RNA interacting protein)
- TP63 (tumor protein p63)
- TUBA1C (tubulin alpha 1c)
- UACA (uveal autoantigen with coiled-coil domains and ankyrin repeats)
- UPF2 (UPF2 regulator of nonsense mediated mRNA decay)
- VCP (valosin containing protein)
- ZBTB4 (zinc finger and BTB domain containing 4)
- ZNF676 (zinc finger protein 676)

Link: http://www.ncbi.nlm.nih.gov/gene/53637
